PMC5589904-41598 2017 11366 MOESM3 ESM.xls-A02 shBRN2 UP AND DOWN-Symbol
Homo sapiens, Enrichr library Rummagene signatures

Study: PMC5589904
Set type: gene sets mined from supplementary tables of open-access papers
Resource: https://rummagene.com/

Labelled up (23):
- ADGRG1 (adhesion G protein-coupled receptor G1)
- ARCN1 (archain 1 coat protein complex I subunit delta)
- CEACAM1 (CEA cell adhesion molecule 1)
- CEACAM5 (CEA cell adhesion molecule 5)
- CEACAM6 (CEA cell adhesion molecule 6)
- CEACAM7 (CEA cell adhesion molecule 7)
- COASY (Coenzyme A synthase)
- EEF1A2 (eukaryotic translation elongation factor 1 alpha 2)
- HPCAL1 (hippocalcin like 1)
- MOCS1 (molybdenum cofactor synthesis 1)
- NFIC (nuclear factor I C)
- PSG1 (pregnancy specific beta-1-glycoprotein 1)
- PSG3 (pregnancy specific beta-1-glycoprotein 3)
- PSG4 (pregnancy specific beta-1-glycoprotein 4)
- PSG6 (pregnancy specific beta-1-glycoprotein 6)
- PSG7 (pregnancy specific beta-1-glycoprotein 7)
- PSG8 (pregnancy specific beta-1-glycoprotein 8)
- PSG9 (pregnancy specific beta-1-glycoprotein 9)
- RPS6KA2 (ribosomal protein S6 kinase A2)
- SLC16A3 (solute carrier family 16 member 3)
- SUMF2 (sulfatase modifying factor 2)
- TELO2 (telomere maintenance 2)
- VPS26A (VPS26 retromer complex component A)
